Regulation of MITF-M-dependent genes involved in apoptosis
Rattus norvegicus, Reactome, Enrichment Map gene sets

Identifier: 10187157
Note: members projected from human orthologs

Genes (4):
- Hdac1 (histone deacetylase 1)
- Hint1 (histidine triad nucleotide binding protein 1)
- Mitf (melanocyte inducing transcription factor)
- Sin3a (SIN3 transcription regulator family member A)
